# Etoricoxib

Organism: Homo sapiens
Source: DSigDB
Evidence: text mining of abstracts

Genes named with it (2):
- COX8C (cytochrome c oxidase subunit 8C): PMID 21618455, 20602232, 22882551, 21552200, 20399943, 21391980
- PTGS1 (prostaglandin-endoperoxide synthase 1): PMID 24335235, 19887674, 22752388, 24461582, 20812280, 22890587
